1-(1-Naphthyl)piperazine
Homo sapiens, DSigDB

Evidence: Therapeutic Target Database

Inhibitor (4):
- HTR1A (5-hydroxytryptamine receptor 1A)
- HTR1D (5-hydroxytryptamine receptor 1D)
- HTR6 (5-hydroxytryptamine receptor 6)
- HTR7 (5-hydroxytryptamine receptor 7)
